Organism: Homo sapiens
Source: MSigDB 2026.2.Hs, GO biological process

Members (486):
CHST15, BRAT1, COQ3, PPARD, CHST5, GNB3, IFNG, PPP1R3C, SLC45A3, ADIPOQ, CD244, SLC23A1, GPD1L, GYG1, DGAT2, ALDOA, MPI, NAGPA, EXT1, CHST6, PTH1R, MAN2A1, PRXL2C, TPI1, HECTD4,
HDAC4, SLC3A1, PMM1, GSK3B, G6PD, LCTL, CHST12, D2HGDH, GLB1L, MAN2C1, P2RY1, IDH3G, B3GAT1, SLC25A10, SHPK, B4GALT3, SIK1, PHKG2, FUT2, LHCGR, B4GALT7, HYAL3, FUT6, SORD, HIF1A,
CHST10, SDHAF3, MOGS, ST6GALNAC6, C1QTNF12, B3GALT2, PCK1, OVGP1, ENO4, SLC2A8, GCNT3, RORC, SIAE, GPI, NANS, SLC25A11, GNPTAB, PRKAG3, HEXB, H6PD, ST6GALNAC1, TKFC, PMM2, WDR45, TFF3,
PC, GCK, PRKAA1, GBE1, COQ2, MGAM2, IGF1, EPM2AIP1, INPP5K, AKR1E2, ARL2, PYGL, MTCL2, B4GALNT2, GAPDHS, SLC25A13, GNPTG, PLEK, PIGQ, HYAL4, LALBA, PFKM, STING1, B3GAT2, RPE,
GLB1L2, GNMT, PFKFB1, TRIM63, PARG, CHST11, AKT1, ADPGK, SLC23A2, AMY1C, STBD1, RPTOR, B4GALT1, NEU1, SORBS1, FUT4, PGM5, FUOM, USF1, CLSTN3, SLC2A3, NUDT5, GIT1, CTBS, FBP1,
ADCY10, CPT1A, ADRB3, GPLD1, AKR1B1, LANCL2, GYS2, ZBTB7A, IGF2, AMY2A, B3GALT4, ACACB, MAN1A2, B4GALT4, APP, GK2, HKDC1, APOD, PDK2, ANGPTL3, MIR103A1, LEP, PPP1R3E, PHKA2, FUT7,
NCOR1, CHST13, ZBTB20, LDHA, PCK2, UCP2, MAN1B1, GYG2, PPP1R3G, CHI3L1, GALT, PKM, SLC4A4, MLXIPL, G6PC3, RB1CC1, GNPDA1, SLC2A1, ST8SIA4, GBGT1, CRTC2, WIPI2, GSTO1, GLA, ARPP19,
P2RX7, PTH, GDPGP1, XYLB, ST6GALNAC4, SLC2A6, ADIPOR1, A4GNT, GBA3, MIR1271, PPARA, GYS1, SPAM1, MGAT2, GPER1, SLC35A2, MAN2B1, G6PC2, PFKFB2, HAS2, PKLR, LANCL1, GAPDH, SCARB2, A3GALT2,
NEU2, LRP5, PPARGC1A, ST6GALNAC3, SLC3A2, KCNQ1, IDH3A, GHRL, GALNT7, GBA2, MPDU1, NCOA2, MIR107, TPD52L2, CLK2, PDK4, NEU4, AVPR1B, SLC39A14, LANCL3, CHST8, GCNT4, RENBP, FUT8, RPEL1,
DYRK2, G6PC1, EPM2A, HAS3, ZNF692, ENOSF1, GK, SIRT6, SIRT7, HK1, HK3, B4GALT6, GCG, PRKAG1, FBN1, INSR, SLC2A5, MIR195, EDEM3, ALDOC, WIPI1, CHI3L2, HEXA, PGD, GAL3ST4,
GRB10, PRKAG2, ST6GALNAC5, KCNJ11, RBKS, CHST3, TFF1, ACADM, BPGM, GNPDA2, POFUT3, EP300, GAL3ST3, ATF4, SIRT1, SLC2A2, GLB1L3, USP7, MAN1A1, AKR7A2, PHKG1, FPGT, TALDO1, GSK3A, MTOR,
ZFP92, PGM1, MYORG, ENO1, PDGFB, PPP1CA, GLT6D1, FUT5, GAA, PYGB, PFKFB4, NR1D1, PGM3, EDEM1, BCKDK, DGKQ, TIGAR, WDR45B, CLTC, SLC35A1, ENPP1, CARTPT, B4GALNT1, GK5, GANC,
TP53, POMK, PDK3, FUT1, B4GALT2, FGGY, FOXO1, CHIA, BRS3, UGP2, PPP1R3A, PMAIP1, UCHL1, B4GALT5, PASK, CTDSPL2, PTPN2, MAN2B2, ST3GAL6, PPP2CA, FBN2, TKTL1, ST3GAL4, FUCA1, ARNT,
LCT, MGAM, CHST4, TCF7L2, ST8SIA5, SLC37A4, GLYCTK, FCSK, DDB1, FBN3, PPP1R3F, HYAL2, CHST2, PHKB, PHKA1, ST3GAL3, GALM, NFKB1, FOXK1, ATG12, NPL, SNCA, HYAL1, HK2, PGM2,
IRS2, GCKR, SI, ABO, HEXD, PFKFB3, GABARAPL1, OAS1, KHK, ENO3, CREB1, ALDOB, RPIA, RBP4, MANBA, PSEN1, MAN2A2, DHDH, IDUA, ADCYAP1R1, HSD17B14, ATG3, GSTO2, AMY2B, FBP2,
B3GALNT1, SLC5A2, FLCN, B3GALT5, PPP1R3B, MLYCD, EXT2, SRC, OGT, NUPR1, HAS1, NHLRC1, DCXR, CRY1, GPD1, CHST9, MLST8, PGLS, B3GALT1, ST8SIA3, PRKN, AKT2, AMY1A, PDK1, MST1,
MDH2, FOXK2, FUT3, PGM2L1, PGGHG, C1QTNF3, GANAB, FUCA2, OTOG, SPATA20, P2RY6, ACTN3, CASD1, PPP1R3D, NAGA, TFAP2B, CHST1, B3GAT3, ST3GAL2, KL, IDH2, GALK1, PGK1, CS, PARP1,
GLB1, ATG2B, ERFE, KAT2A, IRS1, OTOGL, MIR15B, NR0B1, PER2, PRKAA2, EIF6, CHID1, CBFA2T3, CHST14, JMJD8, RORA, AGL, ST8SIA1, GALK2, PYGM, OMA1, UXS1, FUT9, EDEM2, YDJC,
PFKL, IDNK, TREH, GALE, PGP, GLO1, CHIT1, ST8SIA6, NTSR1, ENO2, KLB, ST6GAL2, PGK2, TGFB1, MAN1C1, SLC2A4, PFKP, PGAM1, ME1, ATG2A, GOT1, GPD2, SELENOS, PGAM2, EGF,
INS, PRKACA, SDS, GUSB, NEU3, ST8SIA2, AMY1B, PGAM4, CHST7, AP2A1, NNMT

Gene list: GOBP_CARBOHYDRATE_METABOLIC_PROCESS
carbohydrate metabolic process
Exact source: GO:0005975
